Organism: Mus musculus
Source: miEAA, miRBase Seed family mature

microRNAs (1):
mmu-miR-12205-3p

microRNA set: AACCAAC
